Organism: Mus musculus
Source: Alliance of Genome Resources disease annotations
Evidence codes: IEA electronic annotation

Associated genes (4):
- Ifng (interferon gamma): implicated via orthology, IEA based on IFNG (Hsa)
- Il10 (interleukin 10): implicated via orthology, IEA based on IL10 (Hsa)
- Slc4a1 (solute carrier family 4 (anion exchanger), member 1): marker via orthology, IEA based on SLC4A1 (Hsa)
- Il6 (interleukin 6): implicated via orthology, IEA based on IL6 (Hsa)

Further genes annotated to more specific terms (1):
G6pdx

Disease: glucosephosphate dehydrogenase deficiency
A carbohydrate metabolic disorder that is characterized by abnormally low levels of glucose-6-phosphate dehydrogenase (abbreviated G6PD or G6PDH).
Identifier: DOID:2862
Synonyms: deficiency of G-6PD; deficiency of glucose 6 phosphate dehydrogenase; G6PD deficiencies; G6PD Deficiency; Glucose-6-Phosphate Dehydrogenase Deficiencies; Glucose 6 Phosphate Dehydrogenase Deficiency
Parent terms: is a carbohydrate metabolic disorder; is a congenital hemolytic anemia
Child terms with annotated genes: favism (1)
